IL5 signaling
Homo sapiens, Harmonizome dataset WikiPathways Pathways 2024

Link: https://www.wikipathways.org/pathways/WP127.html
Set type: pathway
Association: protein-pathway associations from curated pathways
Measurement: association by literature curation

Genes (37):
- AKT1 (AKT serine/threonine kinase 1)
- BTK (Bruton tyrosine kinase)
- CSF2RB (colony stimulating factor 2 receptor subunit beta)
- ELK1 (ETS transcription factor ELK1)
- FOXO3 (forkhead box O3)
- GRB2 (growth factor receptor bound protein 2)
- GSK3A (glycogen synthase kinase 3 alpha)
- GSK3B (glycogen synthase kinase 3 beta)
- IL2 (interleukin 2)
- IL5RA (interleukin 5 receptor subunit alpha)
- JAK1 (Janus kinase 1)
- JAK2 (Janus kinase 2)
- JUN (Jun proto-oncogene, AP-1 transcription factor subunit)
- KRAS (KRas proto-oncogene, GTPase)
- LYN (LYN proto-oncogene, Src family tyrosine kinase)
- MAP2K1 (mitogen-activated protein kinase kinase 1)
- MAP2K2 (mitogen-activated protein kinase kinase 2)
- MAPK1 (mitogen-activated protein kinase 1)
- MAPK3 (mitogen-activated protein kinase 3)
- MAPT (microtubule associated protein tau)
- PIK3CG (phosphatidylinositol-4,5-bisphosphate 3-kinase catalytic subunit gamma)
- PIK3R1 (phosphoinositide-3-kinase regulatory subunit 1)
- PIK3R2 (phosphoinositide-3-kinase regulatory subunit 2)
- PTPN11 (protein tyrosine phosphatase non-receptor type 11)
- RAF1 (Raf-1 proto-oncogene, serine/threonine kinase)
- RPS6 (ribosomal protein S6)
- RPS6KA1 (ribosomal protein S6 kinase A1)
- RPS6KB1 (ribosomal protein S6 kinase B1)
- RPS6KB2 (ribosomal protein S6 kinase B2)
- SHC1 (SHC adaptor protein 1)
- SOS1 (SOS Ras/Rac guanine nucleotide exchange factor 1)
- SPRED1 (sprouty related EVH1 domain containing 1)
- STAT1 (signal transducer and activator of transcription 1)
- STAT3 (signal transducer and activator of transcription 3)
- STAT5A (signal transducer and activator of transcription 5A)
- STAT5B (signal transducer and activator of transcription 5B)
- SYK (spleen associated tyrosine kinase)
